regulation of cell migration involved in sprouting angiogenesis (GO:0090049)
Mus musculus, miEAA, GO Annotations indirect mature

microRNAs (7):
mmu-miR-27a-3p, mmu-miR-136-5p, mmu-miR-223-3p, mmu-miR-25-3p, mmu-let-7b-5p, mmu-miR-182-5p, mmu-miR-324-3p
